Gene set: PMC2290973__F2
Species: Homo sapiens
Database: Harmonizome dataset PFOCR Pathway Figure Associations 2023
Description: Pathway Studio diagram of common regulators of differentially expressed genes (Pathway Figure Optical Character Recognition, )
Study: PMC2290973
Link: https://pfocr.wikipathways.org/figures/PMC2290973__F2.html
Set type: pathway

Genes (16):
- CDC42 (cell division cycle 42)
- STAT2 (signal transducer and activator of transcription 2)
- EP300 (EP300 lysine acetyltransferase)
- MEF2C (myocyte enhancer factor 2C)
- NCAM1 (neural cell adhesion molecule 1)
- SOS1 (SOS Ras/Rac guanine nucleotide exchange factor 1)
- F2R (coagulation factor II thrombin receptor)
- TP53 (tumor protein p53)
- SAG (S-antigen visual arrestin)
- ICAM1 (intercellular adhesion molecule 1)
- TAL1 (TAL bHLH transcription factor 1, erythroid differentiation factor)
- PLG (plasminogen)
- PPARA (peroxisome proliferator activated receptor alpha)
- KDR (kinase insert domain receptor)
- SMAD3 (SMAD family member 3)
- RAC2 (Rac family small GTPase 2)
